Compounds and their targets, Probes & Drugs
Organism: Homo sapiens

Pyrazolo[1,5-a]pyrimidine derivative 26: NTRK1 (biochemical pActivity 7.99)
larotrectinib: NTRK1 (biochemical pActivity 8.01); NTRK2 (biochemical pActivity 8.83); NTRK3 (biochemical pActivity 9.01)
PD219063: NTRK1 (biochemical pActivity 8.09); AURKA (biochemical pActivity 5.3)
Pyrazolo[1,5-a]pyrimidine derivative 25: NTRK1 (biochemical pActivity 8.38)
K-252a analogue: NTRK1 (biochemical pActivity 8.4); KDR (biochemical pActivity 8.4)
Imidazo[1,2-b]pyridazine derivative 4: NTRK1 (biochemical pActivity 8.42)
Imidazo[1,2-b]pyridazine derivative 7: NTRK1 (biochemical pActivity 8.68)
CG416: NTRK1 (biochemical pActivity 8.68; cellular pActivity 8.9); NTRK2 (biochemical pActivity 6.95; cellular pActivity 6.95); NTRK3 (cellular pActivity 7.74)
Pyrazolo[1,5-a]pyrimidine derivative 17: NTRK1 (biochemical pActivity 8.77); JAK2 (biochemical pActivity 8.77)
PD082710: NTRK1 (biochemical pActivity 8.78); KIT (biochemical pActivity 6.84)
Pz-1: NTRK1 (biochemical pActivity 8.8); RET (biochemical pActivity 9.0)
PD084772: NTRK1 (biochemical pActivity 9.0); CDK2 (biochemical pActivity 6.31)
PD083787: NTRK1 (biochemical pActivity 9.0); IGF1R (biochemical pActivity 6.44); CDK2 (biochemical pActivity 6.28)
CG428: NTRK1 (biochemical pActivity 9.0; cellular pActivity 9.0); NTRK2 (biochemical pActivity 7.55; cellular pActivity 7.55); NTRK3 (cellular pActivity 8.38)
ONO-7579: NTRK1 (biochemical pActivity 9.3; cellular pActivity 9.3)
D5261: NTRK1 (inhibitor; biochemical pActivity 5.51)
zidesamtinib: NTRK1 (inhibitor; biochemical pActivity 6.8); ROS1 (inhibitor; biochemical pActivity 8.22; cellular pActivity 8.66)
paltimatrectinib: NTRK1 (inhibitor; biochemical pActivity 8.0)
utatrectinib: NTRK1 (inhibitor; biochemical pActivity 8.52; cellular pActivity 8.52; drug target)
anizatrectinib: NTRK1 (inhibitor; biochemical pActivity 8.96)
ZURLETRECTINIB: NTRK1 (inhibitor; biochemical pActivity 9.36); NTRK2 (inhibitor; biochemical pActivity 9.84); NTRK3 (inhibitor; biochemical pActivity 9.74)
pegcantratinib: NTRK1 (inhibitor; drug target)
CEP-2563: NTRK1 (inhibitor; drug target); NTRK2 (inhibitor; drug target); NTRK3 (inhibitor; drug target)
VMD-928: NTRK2 (biochemical pActivity 4.03); NTRK1 (biochemical pActivity 6.7)
TrkA-IN-1: NTRK2 (biochemical pActivity 4.09); NTRK3 (biochemical pActivity 4.6); NTRK1 (biochemical pActivity 7.0; cellular pActivity 7.0)
DZX19: NTRK2 (inhibitor; biochemical pActivity 8.64); NTRK1 (inhibitor; biochemical pActivity 8.88); NTRK3 (inhibitor; biochemical pActivity 8.39)
PD218554: NTRK3 (biochemical pActivity 4.68); NTRK1 (cellular pActivity 6.22)
TrkA-IN-3: NTRK3 (biochemical pActivity 4.69); NTRK1 (biochemical pActivity 7.65)
GW 441756: NTRK3 (biochemical pActivity 8.3); NTRK2 (biochemical pActivity 8.15); NTRK1 (biochemical pActivity 8.11; cellular pActivity 8.61)
PD218552: NTRK3 (cellular pActivity 4.59); NTRK1 (cellular pActivity 5.85)
eratrectinib: NTRK3 (inhibitor; biochemical pActivity 9.6); NTRK2 (inhibitor; biochemical pActivity 9.24); NTRK1 (inhibitor; biochemical pActivity 8.37)
Neuromedin N: NTS (biochemical pActivity 5.8)
NEUROTENSIN: NTS (biochemical pActivity 8.15); NTSR1 (biochemical pActivity 9.6); NTSR2 (biochemical pActivity 8.15)
NT(8-13): NTS (biochemical pActivity 8.46)
PD150444: NTSR1
JMV449: NTSR1 (agonist; biochemical pActivity 10.0)
Thr10contulakin-G: NTSR1 (agonist; biochemical pActivity 7.6); NTSR2 (agonist; biochemical pActivity 6.8)
ABS-201: NTSR1 (agonist; biochemical pActivity 8.0)
EISAI-1: NTSR1 (agonist; biochemical pActivity 9.5)
SR48527: NTSR1 (antagonist; biochemical pActivity 7.3); NTSR2 (cellular pActivity 6.43)
